Organism: Homo sapiens
Source: MSigDB 2026.2.Hs, GO biological process

Members (16):
ASF1A, ASF1B, BRD2, BRD3, CDK9, EPOP, GLYR1, HIRA, IWS1, SART3, SSRP1, SUPT16H, SUPT4H1, SUPT6H, USP15, ZMYND11

Set: GOBP_TRANSCRIPTION_ELONGATION_COUPLED_CHROMATIN_REMODELING
transcription elongation-coupled chromatin remodeling
Exact source: GO:0140673
